Organism: Homo sapiens
Source: Probes & Drugs

Targets (5):
- GAA (alpha glucosidase): biochemical pActivity 4.6
- RORC (RAR related orphan receptor C): biochemical pActivity 4.75
- GRM4 (glutamate metabotropic receptor 4): allosteric modulator; biochemical pActivity 6.2; cellular pActivity 5.77
- KDM4E (lysine demethylase 4E): biochemical pActivity 4.4
- MAPT (microtubule associated protein tau): biochemical pActivity 4.78

Compound: VU0001171
